L-serine degradation
Mus musculus, MouseCyc, ConsensusPathDB

Genes (2):
- Sds (serine dehydratase)
- Sdsl (serine dehydratase-like)
